Set: meiotic sister chromatid cohesion
Species: Homo sapiens
Database: Harmonizome dataset GO Biological Process Annotations 2023
Description: The cell cycle process in which sister chromatids of a replicated chromosome are joined along the entire length of the chromosome during meiosis. (Gene Ontology, GO_0051177)
Link: http://amigo.geneontology.org/amigo/term/GO_0051177
Set type: biological process
Association: gene-biological process associations from curated gene annotations
Measurement: association by literature curation

Genes (11):
SGO2, BUB1B, SMC1A, STAG3, BUB1, SMC3, MEIKIN, RAD21, REC8, HORMAD2, HORMAD1
